# sensory perception of sound

Organism: Homo sapiens
Source: Harmonizome dataset GO Biological Process Annotations 2023
Set type: biological process
Association: gene-biological process associations from curated gene annotations
Measurement: association by literature curation

The series of events required for an organism to receive an auditory stimulus, convert it to a molecular signal, and recognize and characterize the signal. Sonic stimuli are detected in the form of vibrations and are processed to form a sound. (Gene Ontology, GO_0007605)

Genes (93):
MARVELD2, TIMM13, HOXA1, PJVK, PCDH15, CACNA1D, TMC2, SERPINB6, KCNE1, PAX3, LHFPL4, ROR1, LRTOMT, LHFPL5, COL11A1, GRM7, SOD1, TIMM8B, GSDME, EML2, COL4A3, LHFPL3, TSPEAR, EPS8L2, WHRN,
ESPNL, GRXCR2, CCDC50, EYA1, HOMER2, CDC14A, TMIE, WDR1, TBL1X, COL11A2, SLC26A4, SNAI2, TMC1, CRYM, KIT, ADGRV1, CLIC5, ATP6V0A4, ZNF354A, COL2A1, SPTBN4, OTOS, CLRN1, ATP6V1B1, MYO7A,
SLC52A3, CHRNB2, MYO3B, BIRC5, NDUFB9, GRAP, COL1A1, CDH23, SLC26A5, CEACAM16, TBX1, CABP2, P2RX2, TIMM10, WFS1, MYO1A, MYH7B, LRP2, MYO7B, POU3F4, GRXCR1, USP53, ALDH7A1, USH1C, DCDC2,
PDZD7, CEMIP, TPRN, NIPBL, MYO3A, LOXHD1, TFAP2A, CLRN2, USH2A, HPN, USH1G, ATP2B2, KCNQ1, MKKS, OTOR, RIPOR2, TIMM9, SPNS2

Link: http://amigo.geneontology.org/amigo/term/GO_0007605
